GO term: clathrin-coated pit
Species: Aspergillus nidulans FGSC A4
Database: Gene Ontology annotations
Description: A part of the endomembrane system in the form of an invagination of a membrane upon which a clathrin coat forms, and that can be converted by vesicle budding into a clathrin-coated vesicle. Coated pits form on the plasma membrane, where they are involved in receptor-mediated selective transport of many proteins and other macromolecules across the cell membrane, in the trans-Golgi network, and on some endosomes.
Identifier: GO:0005905
Synonyms: coated pit
Parent terms: is a membrane; part of endomembrane system
Child terms with annotated genes: clathrin coat of coated pit (5)
Aspect: cellular component
Evidence codes: IBA biological aspect of ancestor

Genes annotated directly (1):
- ANIA_05224 (ENTH domain protein): is active in, IBA

Further genes annotated to more specific terms (5):
- ANIA_02050 (clathrin light chain CLC1)
- ANIA_07016 (AP-2 complex subunit alpha)
- aps2
- ANIA_07741 (AP-2 complex subunit mu)
- ANIA_04463 (clathrin heavy chain)
